Phenotype: ventral organ
Species: Drosophila melanogaster
Database: FlyBase phenotype annotations (phenotypic class, or the anatomical structure affected)
Description: External compound sense organ of the antenno-maxillary complex of the larval head, located among the cirri. It contains three 'knob-like' sensilla, one bi-dendritic and two mono-dendritic. Neurons of the ventral organ connect with the larval maxillary nerve and terminate in area 2 of the subesophageal ganglion.
Identifier: FBbt:00002707
Synonyms: ventrales Organ; VO; vo
Parent terms: is a larval maxillary segment sense organ; is a external compound sense organ; part of larval antenno-maxillary sensory complex

Genes whose perturbation gives this phenotype (1):
- Dfd (Deformed): Dfd<16> PMID:11139504
